Organism: Mus musculus
Source: MSigDB 2026.2.Mm, GO biological process

Members (17):
Cdh3 Extl3 Fgf10 Fgf7 Has2 Il17a Lrg1 Mdk Notch2 Reg3a Reg3g Stxbp4 Tgm1 Tincr Trp63 Twist2 Yap1

Gene list: GOBP_POSITIVE_REGULATION_OF_KERATINOCYTE_PROLIFERATION
positive regulation of keratinocyte proliferation
Exact source: GO:0010838
